Gloydius brevicaudus siniticus: curated Gene Ontology annotations
Source: UniProt-GOA
Evidence codes: EXP inferred from experiment

extracellular region (cellular component, GO:0005576)
- P82143 (Phospholipase A2 inhibitor gamma subunit B): located in, EXP PMID:9230137
- P82144 (Phospholipase A2 inhibitor gamma subunit A): located in, EXP PMID:9230137
- P82142 (Phospholipase A2 inhibitor subunit A): located in, EXP PMID:8514730
- O93233 (Phospholipase A2 inhibitor): located in, EXP PMID:9230137
